# BIOCARTA_NKT_PATHWAY

Organism: Mus musculus
Source: MSigDB 2026.2.Mm, BioCarta pathways

Selective expression of chemokine receptors during T-cell polarization. Chemokine receptors expressed by T helper cells help recruit cells to specific locations based on their chemoattractant ligands. The polarization of T cells into Th1 and Th2 cells is associated with their expression of different subsets of chemokine receptors. Naive CD4 positive cells that have not been exposed to antigen express CXCR4 and CCR7. The most abundant chemokine receptors on Th1 cells involved in the cellular immune response to microbial agents include CXCR3, CCR1, CCR2 and CCR5, while Th2 cells express CCR2, CCR3 and CCR5. An additional class of T cells termed semi-nave cells may be induced by TGF-beta to express yet another class of chemokine receptors, CCR4 and CCR7. Although the expression of chemokine receptors in different cells is preferred in these cases, it is not absolute or exclusive, and there is overlap in expression between Th1 and Th2 cells. Although CCR7 positive cells have been reported to lack effector action, not be polarized, and to home only to lymphoid tissues, other studies have found CCR7 positive Th1 and Th2 cells and have identified CCR7 positive cells in non-lymphoid tissues. CCR4 appears associated with homing of lymphocytes to the skin, and CCR9 is associated with homing to the small intestine, while other chemokines like CXCR3 and CCR5 are associated with homing toward inflamed tissues more broadly. The expression of different chemokine receptors by subsets of T helper cells plays an important role in the migration and homing of these cells in tissues, and targeting of the immune response to specific cells.

Members (27):
- Ccl3 (C-C motif chemokine ligand 3)
- Ccl4 (C-C motif chemokine ligand 4)
- Ccr1 (C-C motif chemokine receptor 1)
- Ccr2 (C-C motif chemokine receptor 2)
- Ccr3 (C-C motif chemokine receptor 3)
- Ccr5 (C-C motif chemokine receptor 5)
- Ccr7 (C-C motif chemokine receptor 7)
- Cd28 (CD28 antigen)
- Cd4 (CD4 antigen)
- Cd40lg (CD40 ligand)
- Csf2 (colony stimulating factor 2 (granulocyte-macrophage))
- Cxcr3 (C-X-C motif chemokine receptor 3)
- Cxcr4 (C-X-C motif chemokine receptor 4)
- Ifng (interferon gamma)
- Ifngr1 (interferon gamma receptor 1)
- Ifngr2 (interferon gamma receptor 2)
- Il12rb1 (interleukin 12 receptor, beta 1)
- Il12rb2 (interleukin 12 receptor, beta 2)
- Il18r1 (interleukin 18 receptor 1)
- Il2 (interleukin 2)
- Il4 (interleukin 4)
- Il4ra (interleukin 4 receptor, alpha)
- Il5 (interleukin 5)
- Noct (nocturnin)
- Tgfb1 (transforming growth factor, beta 1)
- Tgfb2 (transforming growth factor, beta 2)
- Tgfb3 (transforming growth factor, beta 3)
